abnormal lens fiber morphology
Mus musculus, Mouse Genome Informatics, Mammalian Phenotype annotations of single-gene genotypes

any structural anomaly of the elongated cells of the crystalline lens of the eye

Identifier: MP:0002840
Synonyms: abnormal lens fibre morphology
Parent terms: is a abnormal lens morphology
Child terms with annotated genes: hydropic eye lens fibers (4); disorganized secondary lens fibers (12)

Genes whose perturbation gives this phenotype (49):
- Agps (alkylglycerone phosphate synthase): Agps<bs2>/Agps<bs2> PMID:21353609
- Alkbh1 (alkB homolog 1, histone H2A dioxygenase): Alkbh1<tm1Klng>/Alkbh1<tm1Klng> PMID:21072209
- Atf4 (activating transcription factor 4): Atf4<tm1Aki>/Atf4<tm1Aki> PMID:10096021
- Bcar3 (breast cancer anti-estrogen resistance 3): Bcar3<tm1Lern>/Bcar3<tm1Lern> PMID:19365570
- Bfsp1 (beaded filament structural protein 1, in lens-CP94): Bfsp1<tm1Pgf>/Bfsp1<tm1Pgf> PMID:14638724
- Bfsp2 (beaded filament structural protein 2, phakinin): Bfsp2<Dundee>/Bfsp2<Dundee> PMID:14667833; Bfsp2<tm1Raq>/Bfsp2<tm1Raq> PMID:12573667
- bh (brain hernia): bh/bh PMID:14073604
- Bin3 (bridging integrator 3): Bin3<tm1Gcp>/Bin3<tm1Gcp> PMID:18339847
- Bmal1 (basic helix-loop-helix ARNT like 1): Bmal1<tm1Bra>/Bmal1<tm1Bra> PMID:16847346
- cac (recessive cataract): cac/cac PMID:14073604
- Ccw (cataract and curly whiskers): Ccw/Ccw<+> PMID:11062307
- Cpox (coproporphyrinogen oxidase): Cpox<nct>/Cpox<nct> PMID:4853271
- Cryaa (crystallin, alpha A): Cryaa<lop18>/Cryaa<lop18> PMID:8812430; Cryaa<tm1Ady>/Cryaa<tm1Ady> PMID:19619312; Cryaa<tm1Ady>/Cryaa<+> PMID:19619312
- Cryab (crystallin, alpha B): Cryab<tm1.1Ady>/Cryab<+> PMID:23872361; Cryab<tm1.1Ady>/Cryab<tm1.1Ady> PMID:23872361
- Cryba1 (crystallin, beta A1): Cryba1<tm1a(EUCOMM)Hmgu>/Cryba1<tm1a(EUCOMM)Hmgu> PMID:26863613
- Crybb2 (crystallin, beta B2): Crybb2<Aey2>/Crybb2<+> PMID:11381063
- Cryga (crystallin, gamma A): Cryga<Tol>/Cryga<Tol> PMID:15037589; Cryga<Tol>/Cryga<+> PMID:15037589
- Crygb (crystallin, gamma B): Crygb<S11R>/Crygb<+> PMID:18172107; Crygb<S11R>/Crygb<S11R> PMID:18172107
- Crygc (crystallin, gamma C): Crygc<MNU8>/Crygc<MNU8> PMID:15037589; Crygc<MNU8>/Crygc<+> PMID:15037589; Crygc<M2J>/Crygc<M2J> PMID:37331601
- Crygd (crystallin, gamma D): Crygd<K10>/Crygd<K10> PMID:15037589; Crygd<K10>/Crygd<+> PMID:15037589; Crygd<ENU4011>/Crygd<ENU4011> PMID:15037589; 5 more
- Cryge (crystallin, gamma E): Cryge<ENU418>/Cryge<ENU418> PMID:12196406; Cryge<Z2>/Cryge<Z2> PMID:15037589; Cryge<Z2>/Cryge<+> PMID:15037589; 5 more
- Crygs (crystallin, gamma S): Crygs<Opj>/Crygs<+> PMID:8812411; Crygs<Opj>/Crygs<Opj> PMID:11121426; Crygs<tm1Gwis>/Crygs<tm1Gwis> PMID:22715935
- Fgf10 (fibroblast growth factor 10): Fgf10<Mhdaaey17>/Fgf10<+> PMID:19407009
- Foxe3 (forkhead box E3): Foxe3<dyl>/Foxe3<dyl> PMID:10652278; Foxe3<tm1Mjam>/Foxe3<tm1Mjam> PMID:16199865; Foxe3<rct>/Foxe3<rct> PMID:22002806
- Fyco1 (FYVE and coiled-coil domain containing 1): Fyco1<tm1.2Arte>/Fyco1<tm1.2Arte> PMID:35343376
- Gja8 (gap junction protein, alpha 8): Gja8<tm1Paul>/Gja8<tm1Paul> PMID:9813099; Gja8<dcm>/Gja8<dcm> PMID:15253273; Gja8<Lop10>/Gja8<Lop10> PMID:11875045; 5 more
- Gje1 (gap junction protein, epsilon 1): Gje1<Mhdaaey12>/Gje1<+> PMID:18385072; Gje1<Mhdaaey12>/Gje1<Mhdaaey12> PMID:18385072
- Hsf4 (heat shock transcription factor 4): Hsf4<ldis1>/Hsf4<ldis1> PMID:15343150; Hsf4<tm1Miv>/Hsf4<tm1Miv> PMID:15593327; Hsf4<tm1Xyk>/Hsf4<tm1Xyk> PMID:19224648
- kec1: kec1/kec1 PMID:18823589
- Lim2 (lens intrinsic membrane protein 2): Lim2<To3>/Lim2<To3> PMID:9238094; Lim2<Aca47>/Lim2<Aca47> PMID:21617753
- Loxl1 (lysyl oxidase-like 1): Loxl1<tm1Tili>/Loxl1<tm1Tili> PMID:24425853
- Lss (lanosterol synthase): Lss<em1Zhaol>/Lss<em1Zhaol> PMID:34926465
- Maf (MAF bZIP transcription factor): Maf<tm1Mym>/Maf<tm1Mym> PMID:10383433
- Mip (major intrinsic protein of lens fiber): Mip<Cat-Fr>/Mip<Cat-Fr> PMID:1026873; Mip<Cat-Lop>/Mip<Cat-Lop> PMID:7333462; Mip<Cat-Tohm>/Mip<Cat-Tohm> PMID:12676560; 1 more
- Myh9 (myosin, heavy polypeptide 9, non-muscle): Myh9<tm1.1Mjk>/Myh9<+> PMID:21908426; Myh9<tm1.1Dash>/Myh9<+> PMID:23976996
- Nhs (NHS actin remodeling regulator): Nhs<Xcat>/Y PMID:8282045; Nhs<Xcat>/Nhs<Xcat> PMID:8282045
- Pank4 (pantothenate kinase 4): Pank4<em1Nju>/Pank4<em1Nju> PMID:30585370
- Pax6 (paired box 6): Pax6<Sey>/Pax6<+> PMID:11481423; Pax6<tm1Lan>/Pax6<tm1Lan> PMID:11714668; Pax6<tm1.2Xzh>/Pax6<tm1.2Xzh> PMID:22240097
- Pex7 (peroxisomal biogenesis factor 7): Pex7<tm1Nbra>/Pex7<tm1Nbra> PMID:20060764
- Pxdn (peroxidasin): Pxdn<mhdakta048>/Pxdn<mhdakta048> PMID:24895407
- Pygo2 (pygopus 2): Pygo2<tm1.2Xdai>/Pygo2<tm1.2Xdai> PMID:17458864
- Rb1 (RB transcriptional corepressor 1): Rb1<tm1Tyj>/Rb1<tm1Tyj> PMID:16449662; Rb1<tm1Mlh>/Rb1<tm1Mlh> PMID:7925271; Rb1<tm2Mlh>/Rb1<tm2Mlh> PMID:7925271; 1 more
- Selenof (selenoprotein F): Selenof<tm1Vgla>/Selenof<tm1Vgla> PMID:21768092
- Sipa1l3 (signal-induced proliferation-associated 1 like 3): Sipa1l3<Gt(EUCE0020a11)Hmgu>/Sipa1l3<Gt(EUCE0020a11)Hmgu> PMID:26231217
- Sparc (secreted acidic cysteine rich glycoprotein): Sparc<tm1Hwe>/Sparc<tm1Hwe> PMID:10079140
- Srebf2 (sterol regulatory element binding factor 2): Srebf2<lop13>/Srebf2<lop13> PMID:21858719; Srebf2<Gt(YTA054)Byg>/Srebf2<lop13> PMID:21858719
- Tbc1d20 (TBC1 domain family, member 20): Tbc1d20<bs>/Tbc1d20<bs> PMID:24239381
- Tdrd7 (tudor domain containing 7): Tdrd7<nmf166>/Tdrd7<nmf166> PMID:21436445
- Tpm2 (tropomyosin 2, beta): Tpm2<em1Eku>/Tpm2<+> PMID:29510160

Further genes annotated to more specific terms (6):
- Abi2 (abl interactor 2)
- Ank2 (ankyrin 2, brain)
- Gbf1 (golgi-specific brefeldin A-resistance factor 1)
- Lgr4 (leucine-rich repeat-containing G protein-coupled receptor 4)
- moct
- Nrcam (neuronal cell adhesion molecule)
